MXI1 (MAX interactor 1, dimerization protein)
Homo sapiens, ChEA3 tissue library, prostate

Content: genes co-expressed with the factor in samples of this tissue

Co-expressed genes (300):
CYP2R1, BORCS7, PPP2R2A, ANKRD16, SDAD1P1, BNIP3, PTPRR, ARL14EP, WAC, CLUL1, GGPS1, VGLL4, TM7SF2, NBR2, ZNF679, OR7E14P, FGFBP3, TERF2IP, KRTAP5-1, PIGM, TMEM86A, TSPY10, TBPL1, FGF22, PGRMC2,
ARLN, ALDOC, ENOX2, BNIP3L, ANKRD20A17P, TSPY8, FRG1FP, SLC46A1, LIPT2, CFDP1, DDIT3, CH17-53B9.2, RPL12P27, CCDC59, SMDT1, GGTA2P, RTN4RL1, CSTL1, GOLGA6L5P, ACTR6, MIEN1, DUSP8, LIN7B, ZNF195, LRRC4C,
CHMP4C, APOOL, ZNF428, CATSPERH, CCDC25, RPS11P6, ZNF84, BP-2189O9.2, PBRM1, PURA, MEX3A, DNASE2, BEX5, SVIP, DBIL5P, DHRS13, RP11-434D2.9, THOC2, ZBED5, OCLN, FZD3, RPF2, NKAPD1, SMARCE1, MARCHF9,
AQP11, ARHGAP19-SLIT1, AMZ2P1, ARID4B, TTC36, CCDC34, NKPD1, AC111200.2, FBXO33, RP11-691N7.6, PELI3, PIGX, BAMBI, ROM1, ZNF257, SLC39A4, B4GALNT4, SNRNP48, GATA2, ALKBH7, RPL13AP6, FANCF, RP11-64B16.2, RP11-804M7.1, MGMT,
DEGS2, HS3ST1, SINHCAF, RASA4CP, ZNF90P3, ST13P2, CREBL2, ZSWIM7, RP11-90O23.1, OR6R2P, GMCL1, RPL23, PEX7, MTND4P30, ZNF830, VCX3B, AL354828.1, SPRY3, SLC25A17, ZNF582, ERP29, HMGN1P38, TARS3, MOAP1, CWF19L2,
DUSP15, GP1BB, VHL, AKTIP, METRN, SRPK2, DHRS7B, CDADC1, CCL15, HMGB1P1, DNAJB12, RPL13A, MTCO1P25, PRKX, RP11-10G12.2, SOX12, GAGE1, YWHAEP1, RPL21P122, ZNF595, KRTAP9-6, SCYL3, SRSF8, STRBP, RSU1P2,
FOXA1, MMAB, SRPK2P1, LL0XNC01-131B10.2, RPL5P12, SRD5A3, RP11-354K4.1, SUN3, TMEM223, FRG1EP, FRG1CP, FOXH1, ENO2, EMILIN3, DNAJC12, SEZ6L2, RP4-785G19.2, MRGPRE, BRICD5, EPN3, HOXC9, RPL5P9, FAM218A, RP11-734E19.1, RP11-1081M5.3,
SPDYE7P, AC008686.1, B3GNT4, SDAD1, SFXN4, RP11-234N17.1, BCDIN3D, SIL1, FRAT1, PTGDR2, RP11-130L8.3, RP11-692M12.5, ZNF567, DND1, MATCAP1, RP11-744K17.8, ZC2HC1C, MESD, DGCR6, GALNT9, GCDH, TSNAX, ST13, CTC-454I21.3, AC104978.1,
ST13P15, RPL23AP57, ZMYND11, ANKRD19P, CDC73, CTD-2501B8.1, RBPJ, ODR4, RAB6A, RSRC1, RP1-296G17.3, POLD4, MGC2752, NKX2-3, ADD3, BCL7A, RPL5P24, MT3, ZIK1, RPL12P42, DHPS, RP11-480O10.2, CTC-484M2.1, SHC1P2, RPS8P10,
TDG, RP11-315D16.2, BNIP3P1, GDF11, RP11-542C16.2, NR1I3, RAB3GAP2, ARG2, ODAPH, GS1-309P15.4, CRLF2, RPL23AP38, FUNDC2, AC013474.4, RMND5B, TBCAP3, TBCAP2, CDX2, BCLAF1, P2RY11, RP11-345J4.5, KBTBD6, FOXP3, MANBA, C17orf67,
AL592183.1, RPL36, SMC3, FIMP1, FAM124A, CCDC174, RP11-290O12.1, ATXN7L3B, ZNF771, FUZ, JMJD8, RPL12P12, PHKG1, RP11-48B14.1, SNRNP35, FAM133DP, P2RX3, SH2D7, FAM78A, MTND1P10, CMB9-22P13.1, TYW2, ANKRD18EP, DPP6, IRF2BPL,
REM2, RPL17-C18orf32, RP11-983G14.3, KLLN, KRTAP5-4, HSD17B1, COX20, PPP1R27, NPM1P4, OR8B6P, BRD7P2, CTC-479C5.12, LYRM1, SPATA31A7, RP11-3B12.4, SHTN1, SUPT4H1, MOV10L1, DNAJC30, RNF141, RPL13, HMGB1P5, LRRC37A9P, RP11-36C20.1, CHIAP2
